Regulatory T (Treg) cell_Skin_Human
Homo sapiens, Harmonizome dataset CellMarker Gene-Cell Type Associations

Regulatory T (Treg) cell cell from Skin tissue from Human (CL_0000815) (CellMarker)

Set type: cell type
Association: gene-cell type associations by data aggregation
Measurement: association by data aggregation

Genes (13):
- IL2RA (interleukin 2 receptor subunit alpha)
- TNFRSF4 (TNF receptor superfamily member 4)
- NELL1 (neural EGFL like 1)
- LAG3 (lymphocyte activating 3)
- CD4 (CD4 molecule)
- CCR4 (C-C motif chemokine receptor 4)
- IL10 (interleukin 10)
- IKZF2 (IKAROS family zinc finger 2)
- NT5E (5'-nucleotidase ecto)
- FOXP3 (forkhead box P3)
- STAT3 (signal transducer and activator of transcription 3)
- CTLA4 (cytotoxic T-lymphocyte associated protein 4)
- TNFRSF9 (TNF receptor superfamily member 9)
